GO0004865 protein serine threonine phosphatase inhibitor activity
Homo sapiens, miEAA, miRWalk GO mature

microRNAs (8):
hsa-miR-296-3p, hsa-miR-375-3p, hsa-let-7e-5p, hsa-miR-29c-3p, hsa-miR-505-5p, hsa-miR-874-3p, hsa-miR-335-5p, hsa-miR-340-5p
